Organism: Homo sapiens
Source: GenCC gene-disease validity submissions

Genes (1):
- KIF14 (kinesin family member 14): strong (autosomal recessive, Labcorp Genetics (formerly Invitae)) PMID:250508 PMID:23308235; strong (autosomal recessive, PanelApp Australia) PMID:24128419 PMID:28892560; strong (autosomal recessive, G2P) PMID:24128419 PMID:28892560

Disease: microcephaly 20, primary, autosomal recessive
Identifier: MONDO:0054761
